Organism: Homo sapiens
Source: GenCC gene-disease validity submissions

Genes (1):
- ERBB3 (erb-b2 receptor tyrosine kinase 3): strong (autosomal recessive, Ambry Genetics); strong (autosomal recessive, Labcorp Genetics (formerly Invitae)) PMID:9338783 PMID:12548738; supportive (autosomal recessive, Orphanet) PMID:17701904; strong (autosomal recessive, G2P) PMID:17701904

Disease: lethal congenital contracture syndrome 2
Identifier: MONDO:0011868
